# positive regulation of very-low-density lipoprotein particle remodeling

Organism: Macaca mulatta
Source: Gene Ontology annotations
Aspect: biological process
Evidence codes: IEA electronic annotation

Any process that increases the rate, frequency or extent of very-low-density lipoprotein particle remodeling. Very-low-density lipoprotein particle remodeling is the acquisition, loss or modification of a protein or lipid within a very-low-density lipoprotein particle, including the hydrolysis of triglyceride by hepatic lipase or lipoprotein lipase and the subsequent loss of free fatty acid.

Genes annotated directly (1):
- APOA5 (apolipoprotein A5): involved in, IEA

Identifier: GO:0010902
Synonyms: positive regulation of very-low-density lipoprotein particle remodelling; positive regulation of VLDL remodeling; positive regulation of VLDL remodelling
Parent terms: is a regulation of very-low-density lipoprotein particle remodeling; is a positive regulation of cellular component organization; is a positive regulation of multicellular organismal process
Regulates: positively regulates very-low-density lipoprotein particle remodeling
